LINC01950
Homo sapiens, Enrichr library lncHUB lncRNA Co-Expression

Set type: genes whose expression correlates most with the named gene across public RNA-seq samples
Resource: https://amp.pharm.mssm.edu/lnchub/

Genes (100):
TRIM64, PRDM14, LIN28B, TPI1, ORC1, MBD3L3, ZSCAN2, HESX1, GDF3, ZFP57, SERPINB9, USP28, KLRG2, IGF2BP1, DND1, SALL4, TRIM60, DNMT3B, ZFP42, POU5F1B, TEAD4, NLRP7, USP44, DCAF4, VENTX,
DPPA3, MBD3L2, JARID2, TRIM64B, SPSB2, NANOGNB, OOEP, TPRX1, SP8, DPPA2, NLRP2, SEPHS1, AIRE, GBX2, POU5F1, ZSCAN10, GPR19, ZNF157, UPP1, KLF18, SLC7A3, ZNF723, ARGFX, UTF1, TNFRSF8,
ZNF589, MBD3L4, LIN28A, TRIML2, VRTN, ATAD3B, NANOGP8, L1TD1, FRAT2, NUDT15, ZNF296, DPPA4, TMSB15B, HOXB1, SHPK, C19orf85, ZNF878, MAD2L2, FKBP4, CRIPTO, NODAL, FOXH1, KLF17, ZIC3, DNMT3L,
TET1, FBXO36, MRS2, CFAP95, HUS1, ZNF600, TRIM71, ZYG11A, ZNF534, VSIG10, ZNF716, MBD3L5, ARID3B, MBD3L2B, TERF1, PRR23B, NANOG, CDX4, HYAL4, KHDC1L, HES3, DPPA5, ZNF398, TLE7, TRIM75
